# Signs and Symptoms

Organism: Rattus norvegicus
Source: Rat Genome Database disease ontology annotations
Further genes annotated only to more specific terms: 10646
Evidence codes: ISO sequence orthology

Clinical manifestations that can be either objective when observed by a physician, or subjective when perceived by the patient.

Genes annotated directly (1):
- Lrrk2 (leucine-rich repeat kinase 2): ISO from CTD PMID:31174552

Identifier: DOID:9000071
Parent terms: is a Pathological Conditions, Signs and Symptoms
Child terms with annotated genes: intermittent claudication (12); Edema (180); Respiratory Signs and Symptoms (466); Reticulocytosis (6); Cyanosis (14); Fetal Distress (10); Eye Manifestations (11); Failure to Thrive (474); Hot Flashes (2); High Cardiac Output (1); Heart Murmurs (56); Renal Colic (2); Premature Aging (64); Asthenia (2); Neurologic Manifestations (10358); Digestive Signs and Symptoms (419); Cardiac Output, Low (3); Virilism (56); Hypergammaglobulinemia (15); Feminization (1); Chills (1); Fatigue (69); Polydipsia (13); Hyperlactatemia (2); Exercise Intolerance (15); Oral Manifestations (1); Mobility Limitation (42); Skin Manifestations (348); Urological Manifestations (445); Body Weight (1017); Flushing (7); Body Temperature Changes (257); Slow Coronary Flow (1); myocardial stunning (4)
